Organism: Homo sapiens
Source: singleCellBase
Tissue: Peritoneum

Markers, PMID 33398161 (4):
CD38, PTPRC, SDC1, XBP1

Cell type: Plasma cells, Peritoneum
Papers: Single-cell dissection of intratumoral heterogeneity and lineage diversity in metastatic gastric adenocarcinoma
